Gene list: C3orf17
Species: Homo sapiens
Database: Enrichr library BioPlex 2017
Set type: proteins that physically interact with the named protein or belong to its complex
Resource: http://bioplex.hms.harvard.edu/

Genes (13):
RRP8, RPP25, POP4, GPATCH4, NPM1, ZNF512, RPL18A, MECP2, RPL18, APP, NXF2, C18ORF21, RPP30
